Organism: Homo sapiens
Source: Harmonizome dataset Rummagene Transcription Factor Associations 2026
Set type: transcription factor
Association: gene-transcription factor associations from automated text-mining of biomedical literature
Measurement: association by text-mining

Genes (41):
- MAP9 (microtubule associated protein 9)
- GCNT4 (glucosaminyl (N-acetyl) transferase 4)
- TRIM2 (tripartite motif containing 2)
- FCRLA (Fc receptor like A)
- LARGE1 (LARGE xylosyl- and glucuronyltransferase 1)
- CACNB4 (calcium voltage-gated channel auxiliary subunit beta 4)
- KLRK1 (killer cell lectin like receptor K1)
- COCH (cochlin)
- KPNA5 (karyopherin subunit alpha 5)
- SPIB (Spi-B transcription factor)
- WNT7A (Wnt family member 7A)
- ZDHHC11B (zDHHC palmitoyltransferase 11B (putative))
- FCGBP (Fc gamma binding protein)
- EML6 (EMAP like 6)
- BEND4 (BEN domain containing 4)
- PTPRK (protein tyrosine phosphatase receptor type K)
- HPCAL4 (hippocalcin like 4)
- HLF (HLF transcription factor, PAR bZIP family member)
- SHISA8 (shisa family member 8)
- ZNF483 (zinc finger protein 483)
- SLC4A7 (solute carrier family 4 member 7)
- KIT (KIT proto-oncogene, receptor tyrosine kinase)
- AFF3 (ALF transcription elongation factor 3)
- CBR3 (carbonyl reductase 3)
- GOLGA6L9 (golgin A6 family like 9)
- RORA (RAR related orphan receptor A)
- ISM1 (isthmin 1)
- MYBL1 (MYB proto-oncogene like 1)
- PCDH9 (protocadherin 9)
- LARGE2 (LARGE xylosyl- and glucuronyltransferase 2)
- GDF7 (growth differentiation factor 7)
- FCRL2 (Fc receptor like 2)
- MS4A1 (membrane spanning 4-domains A1)
- HS3ST1 (heparan sulfate-glucosamine 3-sulfotransferase 1)
- GPR183 (G protein-coupled receptor 183)
- TNFRSF13C (TNF receptor superfamily member 13C)
- CXCR5 (C-X-C motif chemokine receptor 5)
- TSPAN13 (tetraspanin 13)
- PAX5 (paired box 5)
- IKZF2 (IKAROS family zinc finger 2)
- SYNPO (synaptopodin)

Set: PMC12146336-Data_Sheet_1.pdf-167-ENSG00000196172_ZNF681
Study: PMC12146336
